# Cilia

Organism: Rattus norvegicus
Source: miEAA, miRWalk Organs mature

microRNAs (24):
- rno-miR-126a-5p
- rno-miR-128-1-5p
- rno-miR-136-5p
- rno-miR-147
- rno-miR-181b-5p
- rno-miR-196a-5p
- rno-miR-203a-5p
- rno-miR-20a-5p
- rno-miR-21-5p
- rno-miR-216a-5p
- rno-miR-217-5p
- rno-miR-30a-5p
- rno-miR-31a-5p
- rno-miR-335
- rno-miR-346
- rno-miR-34b-5p
- rno-miR-377-5p
- rno-miR-379-5p
- rno-miR-380-5p
- rno-miR-448-5p
- rno-miR-7a-5p
- rno-miR-7b
- rno-miR-96-5p
- rno-miR-99a-5p
